GO term: cadmium ion binding
Species: Arabidopsis thaliana
Database: Gene Ontology annotations
Description: Binding to a cadmium ion (Cd).
Identifier: GO:0046870
Synonyms: cadmium binding; Cd ion binding
Parent terms: is a transition metal ion binding
Aspect: molecular function
Evidence codes: IDA direct assay

Genes annotated directly (2):
- CAD1: enables, IDA PMID:7770518
- FP6 (farnesylated protein 6): enables, IDA PMID:18823312
